Organism: Homo sapiens
Source: Probes & Drugs

Targets (16):
- MAPT (microtubule associated protein tau): biochemical pActivity 4.5
- NPSR1 (neuropeptide S receptor 1): biochemical pActivity 5.4
- LEF: biochemical pActivity 5.2
- CASP1 (caspase 1): biochemical pActivity 4.5
- TSHR (thyroid stimulating hormone receptor): biochemical pActivity 4.5
- MAPK1 (mitogen-activated protein kinase 1): biochemical pActivity 4.4
- GAA (alpha glucosidase): biochemical pActivity 4.5
- CASP7 (caspase 7): biochemical pActivity 4.5
- FFP: biochemical pActivity 4.8
- KMT2A (lysine methyltransferase 2A): biochemical pActivity 4.6
- HTT (huntingtin): biochemical pActivity 4.95
- ALOX15 (arachidonate 15-lipoxygenase): biochemical pActivity 4.9
- USP2 (ubiquitin specific peptidase 2): biochemical pActivity 4.95
- MEN1 (menin 1): biochemical pActivity 4.6
- LMNA (lamin A/C): biochemical pActivity 5.7
- TP53 (tumor protein p53): biochemical pActivity 4.6

Compound: PD228323
